Gene set: Resolution Of Sister Chromatid Cohesion R-HSA-2500257
Species: Homo sapiens
Database: Enrichr library Reactome 2022
Set type: genes taking part in a curated pathway
Resource: https://reactome.org/download-data

Genes (106):
AHCTF1 AURKB B9D2 BIRC5 BUB1 BUB1B BUB3 CCNB1 CCNB2 CDC20 CDCA5 CDCA8 CDK1 CENPA CENPE CENPF CENPH CENPI CENPK CENPL CENPM CENPN CENPO CENPP CENPQ
CENPS-CORT CENPT CENPU CKAP5 CLASP1 CLASP2 CLIP1 DSN1 DYNC1H1 DYNC1I1 DYNC1I2 DYNC1LI1 DYNC1LI2 DYNLL1 DYNLL2 ERCC6L HDAC8 INCENP ITGB3BP KANSL1 KIF18A KIF2A KIF2B KIF2C KNL1
KNTC1 MAD1L1 MAD2L1 MAPRE1 MIS12 NDC80 NDE1 NDEL1 NUDC NUF2 NUP107 NUP133 NUP160 NUP37 NUP43 NUP85 NUP98 PAFAH1B1 PDS5A PDS5B PLK1 PMEPA1 PMF1-BGLAP PPP1CC PPP2CA
PPP2CB PPP2R1A PPP2R1B PPP2R5A PPP2R5B PPP2R5C PPP2R5D PPP2R5E RAD21 RANBP2 RANGAP1 RCC2 RPS27 SEC13 SEH1L SGO1 SGO2 SKA1 SKA2 SMC1A SMC3 SPC24 SPC25 SPDL1 STAG2
TAOK1 WAPL XPO1 ZW10 ZWILCH ZWINT
